Compound: imidapril
Species: Homo sapiens
Database: DSigDB
Evidence: text mining of abstracts

Genes named with it (3):
- ACE (angiotensin I converting enzyme): PMID 21296780, 21593435, 23687144, 20606106, 20627092, 21981801
- AGT (angiotensinogen): PMID 20515768, 24195786, 21814211, 21993212, 23613831
- PHETA1 (PH domain containing endocytic trafficking adaptor 1): PMID 24699684, 22204136, 22204136, 23648675, 23271276, 23271276
